# SENP6

Organism: Homo sapiens
Source: miEAA, NPInter mature

microRNAs (81):
hsa-miR-1224-3p, hsa-miR-1283, hsa-miR-136-3p, hsa-miR-138-2-3p, hsa-miR-141-3p, hsa-miR-142-3p, hsa-miR-144-3p, hsa-miR-146a-3p, hsa-miR-146b-3p, hsa-miR-148a-3p, hsa-miR-148b-3p, hsa-miR-150-3p, hsa-miR-152-3p, hsa-miR-16-1-3p, hsa-miR-186-3p, hsa-miR-1911-3p, hsa-miR-199a-5p, hsa-miR-199b-5p, hsa-miR-200a-3p, hsa-miR-200c-3p, hsa-miR-202-3p, hsa-miR-205-3p, hsa-miR-20a-3p, hsa-miR-2114-3p, hsa-miR-216b-5p,
hsa-miR-24-2-5p, hsa-miR-300, hsa-miR-3064-3p, hsa-miR-3074-3p, hsa-miR-3127-5p, hsa-miR-3129-5p, hsa-miR-3159, hsa-miR-3161, hsa-miR-3163, hsa-miR-335-3p, hsa-miR-340-3p, hsa-miR-346, hsa-miR-34b-3p, hsa-miR-369-3p, hsa-miR-372-3p, hsa-miR-373-3p, hsa-miR-374a-3p, hsa-miR-374b-3p, hsa-miR-381-3p, hsa-miR-383-5p, hsa-miR-4256, hsa-miR-4257, hsa-miR-4277, hsa-miR-4282, hsa-miR-4307,
hsa-miR-452-3p, hsa-miR-484, hsa-miR-485-3p, hsa-miR-488-3p, hsa-miR-489-3p, hsa-miR-495-3p, hsa-miR-497-3p, hsa-miR-513a-3p, hsa-miR-513b-5p, hsa-miR-519a-3p, hsa-miR-519b-3p, hsa-miR-519c-3p, hsa-miR-520g-3p, hsa-miR-520h, hsa-miR-545-3p, hsa-miR-548d-3p, hsa-miR-548l, hsa-miR-548x-3p, hsa-miR-549a-3p, hsa-miR-568, hsa-miR-574-3p, hsa-miR-577, hsa-miR-590-3p, hsa-miR-600, hsa-miR-635,
hsa-miR-650, hsa-miR-664a-3p, hsa-miR-888-3p, hsa-miR-889-3p, hsa-miR-891b, hsa-miR-944
